Gene list: nuclear proteasome complex (GO:0031595)
Species: Caenorhabditis elegans
Database: WormEnrichr library Coexpression Predicted GO Cellular Component 2018
Set type: genes predicted for the term from their co-expression with genes already linked to it

Genes (110):
- act-2 (Actin-2)
- air-1 (Aurora kinase)
- asb-1 (ATP synthase F(0) complex subunit B1, mitochondrial)
- asfl-1 (putative histone chaperone asf-1-like protein)
- atx-3 (Ataxin-3 homolog)
- bath-41 (BTB and MATH domain-containing protein 41)
- bath-42 (BTB and MATH domain-containing protein 42)
- cas-2 (C-CAP/cofactor C-like domain-containing protein)
- cchl-1 (putative holocytochrome-c-type synthase)
- cdc-25.1 (M-phase inducer phosphatase cdc-25.1)
- cdc-48.1 (Transitional endoplasmic reticulum ATPase homolog 1)
- cdc-48.2 (Transitional endoplasmic reticulum ATPase homolog 2)
- cdk-1 (Cyclin-dependent kinase 1)
- cpb-1 (Cytoplasmic polyadenylation element-binding protein 1)
- cpb-3 (Cytoplasmic polyadenylation element-binding protein 3)
- cutc-1 (Copper homeostasis protein cutC homolog)
- cyb-2.1 (G2/mitotic-specific cyclin-B)
- cyb-2.2 (Cyclin N-terminal domain-containing protein)
- daf-18 (Phosphatidylinositol 3,4,5-trisphosphate 3-phosphatase and dual-specificity protein phosphatase daf-18)
- deps-1 (P-granule-associated protein deps-1)
- drp-1 (Dynamin-1-like protein drp-1)
- dsb-1 (Double-Strand Break factor)
- dvc-1 (DNA-dependent metalloprotease dvc-1)
- edc-3 (DFDF domain-containing protein)
- eif-2A (Eukaryotic translation initiation factor 2A)
- exo-3 (DNA-(apurinic or apyrimidinic site) endonuclease;exodeoxyribonuclease III)
- F44E7.4 (Insulin-degrading enzyme)
- F52B5.2 (Protein kinase domain-containing protein)
- fsn-1 (F-box/SPRY domain-containing protein 1)
- gla-3 (C3H1-type domain-containing protein)
- gld-3 (Defective in germ line development protein 3)
- gna-2 (glucosamine-phosphate N-acetyltransferase)
- gpd-1 (Glyceraldehyde-3-phosphate dehydrogenase 1)
- gpd-4 (Glyceraldehyde-3-phosphate dehydrogenase 4)
- gtf-2H2C (General transcription factor IIH subunit 2)
- hal-2 (Coiled-coil domain-containing protein)
- him-3 (HORMA domain-containing protein)
- his-74 (Histone H3.3-like type 2)
- hop-1 (Presenilin hop-1)
- hpr-17 (uncharacterized protein)
- htp-1 (HORMA domain-containing protein)
- hxk-1 (Phosphotransferase)
- ima-1 (Importin subunit alpha-1)
- ima-2 (Importin subunit alpha-2)
- immt-2 (MICOS complex subunit MIC60-2)
- meg-1 (Protein meg-1)
- meg-2 (Protein meg-2)
- meg-4 (J domain-containing protein)
- mei-1 (Meiotic spindle formation protein mei-1)
- mex-1 (C3H1-type domain-containing protein)
- mex-5 (Zinc finger protein mex-5)
- mex-6 (Zinc finger protein mex-6)
- mre-11 (Double-strand break repair protein mre-11)
- nasp-2 (Tetratricopeptide SHNi-TPR domain-containing protein)
- ntl-2.2 (NOT2/NOT3/NOT5 C-terminal domain-containing protein)
- oma-2 (CCCH-type zinc finger protein oma-2)
- pam-1 (Puromycin-sensitive aminopeptidase)
- par-5 (14-3-3 domain-containing protein;14-3-3-like protein 1)
- pas-1 (Proteasome subunit alpha type-6)
- pas-2 (Proteasome subunit alpha type-2)
- pas-4 (Proteasome subunit alpha type-7)
- pas-5 (Proteasome subunit alpha type-5)
- pas-6 (Proteasome subunit alpha type-1)
- pas-7 (Proteasome subunit alpha type-3)
- pbs-2 (Proteasome subunit beta)
- pbs-3 (Proteasome subunit beta type-3)
- pbs-4 (Proteasome subunit beta type-2)
- pbs-5 (Proteasome subunit pbs-5)
- pbs-6 (Proteasome subunit beta type-1)
- pbs-7 (Proteasome subunit beta)
- pie-1 (Pharynx and intestine in excess protein 1)
- plk-1 (Serine/threonine-protein kinase plk-1)
- plk-2 (Serine/threonine-protein kinase plk-2)
- pold-1 (DNA polymerase delta catalytic subunit)
- pos-1 (RNA-binding protein pos-1)
- puf-5 (Pumilio domain-containing protein 5)
- rad-51 (DNA repair protein RAD51 homolog)
- rad-54.L (DNA repair and recombination protein RAD54-like)
- ran-1 (GTP-binding nuclear protein ran-1)
- rcor-1 (REST corepressor rcor-1)
- rga-3 (Rho-GAP domain-containing protein)
- rpn-1 (26S proteasome non-ATPase regulatory subunit 2)
- rpn-10 (26S proteasome non-ATPase regulatory subunit 4)
- rpn-2 (26S proteasome non-ATPase regulatory subunit 1)
- rpn-5 (PCI domain-containing protein)
- rpn-6.1 (putative 26S proteasome regulatory subunit rpn-6.1)
- rpn-9 (26S proteasome non-ATPase regulatory subunit 13)
- rpt-1 (26S proteasome regulatory subunit 7)
- rpt-2 (putative 26S proteasome regulatory subunit 4)
- rpt-3 (putative 26S proteasome regulatory subunit 6B)
- rpt-4 (putative 26S proteasome regulatory subunit 10B)
- rpt-5 (26S protease regulatory subunit 6A)
- snpc-1.2 (SNAPc (Small Nuclear RNA Activating Complex) homolog)
- spn-4 (RRM domain-containing protein)
- sucl-2 (Succinate--CoA ligase)
- tbc-2 (PH domain-containing protein)
- tbg-1 (Tubulin gamma chain)
- tbp-1 (TATA-box-binding protein)
- tdpt-1 (5'-tyrosyl-DNA phosphodiesterase)
- uba-1 (E1 ubiquitin-activating enzyme)
- ubc-9 (SUMO-conjugating enzyme UBC9)
- ufd-3 (PUL domain-containing protein;Ubiquitin fusion degradation protein 3 homolog)
- usip-1 (U6 snRNA-specific terminal uridylyltransferase)
- usp-14 (Ubiquitin carboxyl-terminal hydrolase 14)
- vps-39 (CNH domain-containing protein;Vacuolar protein sorting-associated protein 39 homolog)
- wago-1 (Argonaute protein wago-1)
- wdr-4 (tRNA (guanine-N(7)-)-methyltransferase non-catalytic subunit)
- wee-1.3 (Membrane-associated tyrosine- and threonine-specific cdc2-inhibitory kinase wee-1.3)
- Y45F3A.9 (rRNA methyltransferase 1, mitochondrial)
- zyg-11 (Early embryogenesis protein zyg-11)
